Organism: Saccharomyces cerevisiae S288C
Source: Alliance of Genome Resources disease annotations
Evidence codes: IEA electronic annotation

Associated genes (2):
- TEF1 (translation elongation factor EF-1 alpha): implicated via orthology, IEA based on EEF1A2 (Hsa), Eef1a2 (Mmu)
- TEF2 (translation elongation factor EF-1 alpha): implicated via orthology, IEA based on EEF1A2 (Hsa), Eef1a2 (Mmu)

Disease: autosomal dominant intellectual developmental disorder 38
An autosomal dominant intellectual developmental disorder that has material basis in an autosomal dominant mutation of the EEF1A2 gene on chromosome 20q13.33.
Identifier: DOID:0070068
Synonyms: autosomal dominant mental retardation 38; autosomal dominant non-syndromic intellectual disability 38; INTELLECTUAL DISABILITY, AUTOSOMAL DOMINANT 38; MRD38; PRELDS; psychomotor retardation, epilepsy, and language disability syndrome
Parent terms: is a autosomal dominant intellectual developmental disorder
